Arena syndrome
Homo sapiens, Enrichr library Rare Diseases GeneRIF ARCHS4 Predictions

Set type: genes associated with a disease
Resource: https://www.ncbi.nlm.nih.gov/gene/about-generif

Genes (200):
ARHGAP30, STRN, DOCK11, NUP153, RASSF5, PTK2B, CHST11, GRK6, PLCB2, RASSF3, PICALM, UTRN, CCDC88C, DENND5A, PIKFYVE, GBP2, GPR174, FGL2, OAS2, MBP, CYTH1, IRAK3, EVI2A, PPP3R1, ADAR,
APOL6, DOCK2, IKZF1, HTT, USP15, KDM7A, MBNL1, CTSS, PIK3AP1, SAMD9, TLN1, CR1, MPEG1, RIC1, OGFRL1, MTMR10, KLF13, CSF2RB, EPB41, MAP3K1, SSH2, GVINP1, ARAP1, ERBIN, MACF1,
NOD2, ERMN, SIK3, SYK, ITGAL, ERAP1, RNF149, TLR6, TRIP12, CMTR1, PRPF8, MCL1, ARHGEF6, RESF1, TRIM22, CSK, RAPGEF1, WIPF1, NUP98, TLR4, JAK2, KDM3B, DOCK10, TLR1, INPP5D,
CYLD, AOAH, LCP1, MX2, SASH3, PPP1R16B, SP140, RIPOR2, LMNB1, NRROS, PPP6R1, RCSD1, MED13L, TCP11L2, LYN, MARF1, NCF2, DDX17, PARVG, ATM, AKAP13, PLXNC1, HERC1, PTPN6, HNRNPL,
STAT5B, CYBB, TEP1, PIK3CG, EHBP1L1, HUWE1, BAZ1A, ARHGEF2, AKNA, MAN2A2, SLC12A6, SMG1, USP24, BTK, CNOT1, VPS13C, ATP11B, ARAP2, GAB2, MYO9B, WNK1, ADCY7, DDX60L, INPP4A, PTPRJ,
OPALIN, NLRC5, CTB-133G6.1, RELT, ACTR2, SUN2, PIK3CD, IGF2R, DOCK8, ELF4, ADPGK, GRK2, PRKCB, PTPRC, RNF213, LRRK2, MAP3K5, TRANK1, THEMIS2, SMCR8, ATP8A1, NIN, MAG, NUFIP2, ITPR2,
PPTC7, PPP1R9B, NUP210, MYCBP2, IFI16, KCNAB2, GNA13, MSN, TRAPPC10, SMCHD1, NCKAP1L, NIBAN1, IL17RA, UBR4, WDR26, AC013264.1, LYST, STK4, RPS6KA1, TLR2, LCP2, SP1, FYB1, XPO6, FNBP1,
FAM53B, APBB1IP, RASSF2, TRIM25, BIRC6, SAMHD1, SORL1, RNF169, PREX1, NSD1, RP11-488L18.4, PCNX1, TLR8, TRRAP, HCLS1, SF1, KDM2A, CD53, ADGRE2, PARP14, SPN, FMNL1, MYO1G, ACTR3, EMB
